HOXC-AS2 (HOXC cluster antisense RNA 2)
Homo sapiens, LncTarD

Positively regulated targets (1):
- ZEB1 (zinc finger E-box binding homeobox 1): Malignant glioma, ceRNA(miR-876-5p), epithelial to mesenchymal transition(+);cell migration(+);cell invasion(+);; PMID 31571911
